CNTNAP3
Homo sapiens, miEAA, miRTarBase mature

microRNAs (4):
hsa-miR-215-5p, hsa-miR-1226-3p, hsa-miR-192-5p, hsa-miR-335-5p
